Organism: Mus musculus
Source: singleCellBase
Tissue: Pancreas

Markers, PMID 31911451 (1):
- Cd79a (CD79A antigen (immunoglobulin-associated alpha))

Markers, PMID 32142650 (3):
Cd19, Cd79a, Cd79b

Markers, PMID 32251514 (2):
Cd79a Cd79b

Markers, PMID 32882403 (4):
- H2-Ab1 (histocompatibility 2, class II antigen A, beta 1)
- Cd79a (CD79A antigen (immunoglobulin-associated alpha))
- Ma4a1
- Ptprc (protein tyrosine phosphatase receptor type C)

Cell type: B cells, Pancreas
Papers: Regulatory T cell depletion alters the tumor microenvironment and accelerates pancreatic carcinogenesis | PD-L1 engagement on T cells promotes self-tolerance and suppression of neighboring macrophages and effector T cells in cancer | Single-cell RNA sequencing of murine islets shows high cellular complexity at all stages of autoimmune diabetes | The Gustatory Sensory G-Protein GNAT3 Suppresses Pancreatic Cancer Progression in Mouse
